Organism: Sus scrofa
Source: miEAA, MNDR mature

microRNAs (1):
ssc-miR-331-3p

microRNA set: Salmonellosis
